Organism: Homo sapiens
Source: Harmonizome dataset PFOCR Pathway Figure Associations 2024
Set type: pathway
Association: protein-pathway associations extracted from figures in published literature
Measurement: association by literature curation

Genes (12):
- CD55 (CD55 molecule (Cromer blood group))
- CTNND1 (catenin delta 1)
- DNM2 (dynamin 2)
- HM13 (histocompatibility minor 13)
- LCP1 (lymphocyte cytosolic protein 1)
- NUP188 (nucleoporin 188)
- PALM (paralemmin)
- PRPF40A (pre-mRNA processing factor 40A)
- RNF213 (ring finger protein 213)
- SEC24C (SEC24 homolog C, COPII component)
- STT3A (STT3 oligosaccharyltransferase complex catalytic subunit A)
- TEX10 (testis expressed 10)

Set: PMC3108840__F6
Functional pathway analysis of glycoproteins overexpressed in PC3-N2 (Pathway Figure Optical Character Recognition, )
Study: PMC3108840
Link: https://pfocr.wikipathways.org/figures/PMC3108840__F6.html
